Phenotype: increased germinal center B cell number
Species: Mus musculus
Database: Mouse Genome Informatics, Mammalian Phenotype annotations of single-gene genotypes
Description: greater number of rapidly cycling mature B cells which have downregulated IgD expression and exhibit high levels of binding by peanut agglutinin (PNA), and are involved in T-dependent immune responses; germinal center B cells are found typically in the germinal centers of lymph nodes and spleen
Identifier: MP:0008177
Synonyms: increased germinal centre B cell number
Parent terms: is a increased mature B cell number; is a abnormal germinal center B cell number
Child terms with annotated genes: increased early germinal center B cell number (1)

Genes whose perturbation gives this phenotype (25):
- Il2 (interleukin 2): Il2<tm1Hor>/Il2<tm1Hor> PMID:7489743
- Fcgr2b (Fc receptor, IgG, low affinity IIb): Fcgr2b<tm1Kgcs>/Fcgr2b<+> PMID:23109709
- N4bp1 (NEDD4 binding protein 1): N4bp1<tm1.2Vmd>/N4bp1<tm1.2Vmd> PMID:32971525
- Rgs13 (regulator of G-protein signaling 13): Rgs13<tm1.1Jhk>/Rgs13<tm1.1Jhk> PMID:23533672
- Card11 (caspase recruitment domain family, member 11): Card11<em2Welu>/Card11<em2Welu> PMID:31784498
- S1pr2 (sphingosine-1-phosphate receptor 2): S1pr2<tm1Rlp>/S1pr2<tm1Rlp> PMID:21642988; S1pr2<tm1Ajml>/S1pr2<tm1Ajml> PMID:19903857
- Ydjc (YdjC homolog (bacterial)): Ydjc<tm1(KOMP)Wtsi>/Ydjc<tm1(KOMP)Wtsi>
- Pkn1 (protein kinase N1): Pkn1<tm1Kik>/Pkn1<tm1Kik> PMID:23223530
- Aicda (activation-induced cytidine deaminase): Aicda<tm1Hon>/Aicda<tm1Hon> PMID:21258321; Aicda<tm2.1Hon>/Aicda<tm2.1Hon> PMID:21258321; Aicda<tm1b(EUCOMM)Hmgu>/Aicda<tm1b(EUCOMM)Hmgu>
- Polb (polymerase (DNA directed), beta): Polb<tm1.1Jbsw>/Polb<tm1.1Jbsw> PMID:24388753
- Gt(ROSA)26Sor (gene trap ROSA 26, Philippe Soriano): Gt(ROSA)26Sor<tm1(Mirn155)Rsky>/Gt(ROSA)26Sor<tm1(Mirn155)Rsky> PMID:17463289
- Arhgef1 (Rho guanine nucleotide exchange factor 1): Arhgef1<tm1Djle>/Arhgef1<tm1Djle> PMID:21642988
- Ighg2c (immunoglobulin heavy constant gamma 2C): Ighg2c<em1Wliu>/Ighg2c<em1Wliu> PMID:35133976
- Tyrobp (TYRO protein tyrosine kinase binding protein): Tyrobp<tm1Ttk>/Tyrobp<tm1Ttk> PMID:21727189
- Ptpn22 (protein tyrosine phosphatase, non-receptor type 22 (lymphoid)): Ptpn22<tm1.1Draw>/Ptpn22<tm1.1Draw> PMID:23619366; Ptpn22<tm1.1Draw>/Ptpn22<+> PMID:23619366
- Fam72a (family with sequence similarity 72, member A): Fam72a<tm1.1(KOMP)Vlcg>/Fam72a<tm1.1(KOMP)Vlcg> PMID:34819670
- Ighg1 (immunoglobulin heavy constant gamma 1 (G1m marker)): Ighg1<em1Wliu>/Ighg1<em1Wliu> PMID:30287618
- Fasl (Fas ligand): Fasl<tm1.1Cgm>/Fasl<tm1.1Cgm> PMID:20971954
- Ncf2 (neutrophil cytosolic factor 2): Ncf2<tm1b(EUCOMM)Wtsi>/Ncf2<tm1b(EUCOMM)Wtsi> PMID:28471497; Ncf2<tm1b(EUCOMM)Wtsi>/Ncf2<+> PMID:28471497
- Tlr7 (toll-like receptor 7): Tlr7<em2Anu>/Tlr7<em2Anu> PMID:35477763; Tlr7<em2Anu>/Tlr7<+> PMID:35477763
- Tnip1 (TNFAIP3 interacting protein 1): Tnip1<tm1.1Pcoh>/Tnip1<tm1.1Pcoh> PMID:21606507
- Efhd2 (EF hand domain containing 2): Efhd2<tm1(KOMP)Vlcg>/Efhd2<tm1(KOMP)Vlcg> PMID:25092375
- Was (Wiskott-Aldrich syndrome): Was<tm1Sbs>/Was<tm1Sbs> PMID:22302739; Was<tm1Sbs>/Y PMID:22302739
- Itk (IL2 inducible T cell kinase): Itk<tm1Ljb>/Itk<tm1Ljb> PMID:19416854
- Rinl (Ras and Rab interactor-like): Rinl<tm1.1Boun>/Rinl<tm1.1Boun> PMID:37703004
